# AACGGCC

Organism: Homo sapiens
Source: miEAA, miRBase Seed family mature

microRNAs (1):
hsa-miR-4485-3p
